Gene list: regulation of dna methylation
Species: Homo sapiens
Database: Harmonizome dataset GO Biological Process Annotations 2015
Description: Any process that modulates the frequency, rate or extent of the covalent transfer of a methyl group to either N-6 of adenine or C-5 or N-4 of cytosine. (Gene Ontology, GO_0044030)
Link: http://amigo.geneontology.org/amigo/term/GO:0044030
Set type: biological process

Genes (14):
BRCA1, DNMT3A, DPPA3, GRHL2, GSK3A, GSK3B, H1-8, KDM1B, MIS18A, MPHOSPH8, PIK3CA, PRDM14, SPI1, TET1
